# breast cancer cell

Organism: Mus musculus
Source: TISSUES (Jensen lab), knowledge channel; confidence from 1 to 5
Aspect: BrendaTissueOBO

Breast cancer is an uncontrolled growth of malignant breast tissue. Most breast cancers begin in the milk ducts: these are called intraductal cancers. A few, like lobular cancer, start in the milk sacs or lobes.

Genes annotated directly: confidence 4, UniProtKB-RC (453):
1700123O20Rik, 4930503L19Rik, 4931414P19Rik, Aass, Abhd12, Abhd13, Abhd17c, Acsl5, Acta1, Ada, Adipor1, Ahdc1, Ahsa2, Aida, Akr1b1, Akr1e1, Aldh3a2, Alkbh3, Anapc7, Angel2, Ap2a2, Aph1a, Apobec3, Apoo, App,
Aqp1, Arcn1, Arfgap2, Arhgef1, Armh3, Arsa, Aste1, Atp5f1b, Atp5f1c, Atp5po, Atp6v0a2, Banp, Bbs7, Bbx, Bcap29, Bcap31, Bcs1l, Bicd1, Bicd2, Bloc1s3, Bloc1s6, Boc, Brd3, C1qtnf4, C2,
C8g, Calm1, Calm2, Calm3, Cavin3, Cbr3, Cbx7, Ccar1, Ccsap, Cd2ap, Cdc20, Cdca4, Cdk5rap1, Cdk5rap3, Celsr2, Cenpm, Cfap68, Chmp4b, Cldn1, Cldn8, Clec11a, Clint1, Clptm1l, Cmtr1, Commd9,
Coro1a, Coxfa4, Cpxm1, Cpxm2, Crtac1, Cry1, Cryz, Cryzl1, Csdc2, Csrp1, Cul9, Cxcl16, Cxcl9, Dbndd2, Dcaf11, Dcbld1, Ddb1, Ddhd1, Ddx27, Ddx52, Derl2, Derl3, Dhdds, Dhrs1, Dhrs4,
Dpagt1, Dpf2, Dtwd1, Dtx2, Dusp26, Dync2li1, Dysf, Ebi3, Ebp, Ednra, Ehmt2, Eif2ak2, Eif4g3, Elac1, Elovl1, Emc2, Emilin1, Epb41l4a, Erbin, Ero1a, Etf1, Exd2, Fabp3, Fabp5, Fam149b,
Fbln1, Fbxo3, Fgf8, Fiz1, Fkbp14, Flna, Fpgs, Frg1, Fxyd3, Gab1, Gabarap, Gabarapl1, Galt, Gapdh, Gapvd1, Gatm, Gdpd3, Ggt7, Ghdc, Gimap4, Gipc1, Glipr2, Gnas, Gng2, Gnpnat1,
Golga2, Gorasp2, Gpaa1, Gps1, Grhpr, Gskip, Gstm5, Gtf3c2, Hace1, Haus1, Haus4, Haus8, Hdhd2, Hdhd3, Herc4, Hif1a, Hnrnpf, Homer3, Hpcal1, Ifi35, Ift80, Il17re, Ipo4, Iqcb1, Jun,
Katnip, Kazn, Kcmf1, Kcnk13, Kcnmb1, Kdm4b, Kdm7a, Lhfpl2, Limk2, Lipt1, Lmo4, Lrp5, Ltn1, Luc7l, Lyplal1, Macrod1, Mad2l2, Manbal, Mapkap1, Mbp, Mcoln1, Mcoln2, Mcrip1, Mcrs1, Med21,
Megf8, Mettl3, Mgst1, Mical1, Mkln1, Mlf2, Mmaa, Morf4l1, Mpg, Mrpl36, Mrpl51, Msantd4, Msmo1, Mtx2, Muc20, Mus81, Ncaph, Ndufa2, Nebl, Nek9, Nelfb, Nelfcd, Nfatc4, Nop9, Nrde2,
Nt5c, Nt5m, Nup188, Nup93, Nusap1, Ocel1, Ogdh, Oser1, Osgep, P2ry2, P4ha1, Paip2b, Palb2, Parp11, Parp12, Patj, Pcbp4, Pdcd2l, Pde2a, Pdk2, Peli1, Peli2, Peli3, Pex12, Pfn1,
Picalm, Pigq, Pigt, Pigu, Pip4k2a, Pip5k1a, Pla2g4a, Plekha4, Plekho2, Plpp2, Pltp, Ppan, Ppid, Ppif, Ppih, Ppihl, Ppp4c, Ppp4r2, Prdx5, Prelid1, Prkcsh, Prkra, Prpf3, Prrc2c, Prss23,
Psen2, Psmb8, Psmc1, Ptdss1, Ptdss2, Rab14, Rabepk, Rasal1, Rassf3, Rbbp7, Rbm5, Rcor3, Rdh11, Rdh14, Reps1, Rgs19, Rgs4, Rit1, Rmc1, Rnf183, Rnf214, Rnf215, Rpap1, Rpl10, Rpl10-ps3,
Rpl22, Rpl3, Rps20, Rps7, Ryk, S100a13, S100a6, Safb, Sars1, Scfd1, Sdc4, Sec23b, Senp2, Senp3, Serinc3, Serpinb6a, Serping1, Setd2, Sfi1, Sh3bgrl3, Siral2, Sirt1, Sirt2, Sirt3, Sirt5,
Slc22a4, Slc24a3, Slc25a25, Slc25a29, Slc29a1, Slc29a4, Slc30a9, Slc37a1, Slc39a1, Slc39a3, Slc40a1, Slc45a3, Slc9d1, Slco1a5, Slco3a1, Slf1, Smg5, Smim15, Smoc1, Snapin, Snta1, Sntb1, Snx9, Sox13, Spidr,
Spire1, Sppl2a, Sppl3, Sptlc3, St14, Stard3, Stard4, Stc2, Stt3b, Stx6, Stxbp6, Sulf2, Supt5, Syncrip, Sytl1, Sytl4, Tasp1, Tbl1xr1, Tbp, Tbrg1, Tceal9, Telo2, Terf2ip, Tgfb2, Tgs1,
Thap4, Thoc3, Thumpd1, Ticam1, Timm10, Timm13, Tm9sf2, Tmbim1, Tmem120b, Tmem14a, Tmem161a, Tmem39a, Tmem60, Tmem87b, Tmprss4, Tnfrsf12a, Tnip1, Tnpo1, Topors, Trafd1, Traip, Trappc6b, Trnau1ap, Trp53, Tspan17,
Tuba1b, Tubgcp2, Tubgcp3, Twsg1, U2af1, Ubap2l, Ube2e1, Ube2k, Ube2v2, Ublcp1, Ubqln1, Ufsp1, Usp10, Utp4, Vangl1, Vapa, Vps16, Vps26b, Vps29, Vps35, Vps35l, Vps37c, Vps39, Vps4b, Vrk1,
Vrk3, Wdr24, Wdr45, Wdr5, Wdr77, Wdr83, Wipf3, Wnt5a, Xrcc4, Xrcc5, Xrcc6, Yipf2, Yipf4, Ylpm1, Ypel3, Ythdf2, Ywhaq, Zbp1, Zbtb1, Zc3h11a, Zc3h11a-2, Zc3h15, Zdhhc24, Zfp622, Zfp639,
Zfp64, Zgpat, Zkscan3

Identifier: BTO:0000150
Parent terms: is a adenocarcinoma cell
